Stat5b (signal transducer and activator of transcription 5B) (part 2 of 2)
Mus musculus, UniBind robust binding sites

Method: ChIP-seq peaks with a well-placed motif match, within 1000 bases of a transcription start site; from most of the collection's experiments

Genes with a site, most supported first, continued:
Zfp175 Gm44818 1700008O03Rik Vrk3 Zfp473 Tbc1d17 Gm15545 Prmt1 Nosip Prrg2 Rps11 Nucb1 ENSMUSG00000003271 ENSMUSG00000109602 ENSMUSG00000109673 Gtf2h1 Hps5 E2f8 Gm44936 Fan1 Mir9-3hg ENSMUSG00000103663 Ap3s2 ENSMUSG00000097699 Gm44950
Arpin Gm21057 Ttll13 Vps33b Nmb Btbd1 E230029C05Rik Gm44860 Pak1 Tsku Emsy Gm44975 Gdpd5 Pgm2l1 Gm34821 Coa4 Arap1 Clpb Pgap2 Trim30a Rrp8 Ilk Gm44773 Nlrp10 Tead1
ENSMUSG00000085945 Far1 ENSMUSG00000109968 1110004F10Rik ENSMUSG00000087621 Ccp110 Eef2k Nfatc2ip Sgf29 2510046G10Rik Bola2 Slx1b Cdipt Cdiptos ENSMUSG00000108760 Zfp747 Zfp764 Phkg2 Gm28198 Fbxl19 Hsd3b7 Trim72 ENSMUSG00000087530 Itgam ENSMUSG00000108596
Itgax Gm4275 ENSMUSG00000050189 Abraxas2 1700120G07Rik Adam8 Urah Ifitm1 Ifitm6 Phrf1 Taldo1 Ccnd1 Cd209a Timm44 ENSMUSG00000087876 Gm39128 Abhd13 Lig4 ENSMUSG00000107531 Gm10060 Vps36 Ido1 Tm2d2 Snord13 Nrg1
Ppp1r3b Gm45469 Eri1 Pcm1 Gm45253 Sap30 Galnt7 Mfap3l ENSMUSG00000109930 Klhl2 Gm19170 Tmem161a Cope Ddx49 Ssbp4 Ifi30 ENSMUSG00000110575 Ccdc124 Rpl18a Babam1 Mrpl34 Slc27a1 ENSMUSG00000084610 Gm18924 Gm45735
Ap1m1 Slc35e1 Gm45449 Samd1 Mir8111 Brme1 Cc2d1a Gm26887 Lyl1 Farsa 4921524J17Rik 1700051O22Rik Cyld Aktip Bbs2 Mt1 Nup93 Gm15889 Psme3ip1 Rspry1 Ccl17 Nae1 Ca7 Fhod1 Hsd11b2
Edc4 Slc12a4 Zfp90 Pkd1l3 Cfdp1 Nudt7 ENSMUSG00000088428 Osgin1 Map1lc3b A530010L16Rik Sipa1l2 Gm26759 ENSMUSG00000110498 Gm45746 Zfp1006 Pdgfd ENSMUSG00000074516 Gm47535 Kdm4d Panx1 Slc36a4 Zfp426 Mrpl4 Slc44a2 Ldlr
ENSMUSG00000097155 Acp5 Zfp809 Prdm10 Pate1 Gm47633 Or8g21 Ubash3b Gm48710 Abcg4 Dpagt1 Rps25 Trappc4 Gm48529 Zw10 ENSMUSG00000105991 Gm6980 Ddx10 Rab39a Prmt2ip Gramd2a 4933433G08Rik Gm34424 Gm48855 ENSMUSG00000095892
Pdcd7 Csnk1g1 Mns1 Gm38215 Arpp19 Tmod3 5730403I07Rik Cilk1 ENSMUSG00000087052 Cgas Eef1a1 Slc17a5 ENSMUSG00000102882 Ttk Gm29164 Zfp949 Copb2 ENSMUSG00000051074 Mrps22 Pik3cb Cep70 Gm38327 Gm38344 Pik3r4 Mirlet7g
Ppm1m Alas1 Gm33564 Abhd14b Tmem115 Nprl2 Cyb561d2 Gm9917 Lsmem2 Uba7 Gmppb Slc25a20 Map4 Smarcc1 Ptpn23 Cnot10 D730003K21Rik Azi2 Gm33460 Plcd1 Gm47097 Zfp445 Ccr1 Praf2 Pim2
Rbm3 Rbm3os Xk Cybb Bcor Cask Cfp Uxt A230072C01Rik Nkrf Zbtb33 Xiap Elf4 Enox2 Fmr1 ENSMUSG00000098736 F8 Fundc2 Gm14742 Zfx Arhgef9 Slc7a3 Nono ENSMUSG00000081395 P2ry10
Sh3bgrl Mir361 Btk Armcx6 Tceal8 Prps1 Gm8199 Tsr2 Gm15161 Huwe1 Prdx4 Rs1 Asb11 Mid1 Lypla1 Gm37988 Rb1cc1 ENSMUSG00000090031 Rrs1 Vcpip1 Gm39590 Snhg6 Ncoa2 Lactb2 Gm37412
Gm37138 Gm38342 Tmem70 Paqr8 6720483E21Rik Sdhaf4 ENSMUSG00000102495 Gm10222 Gm28439 Gm28437 Gm28438 Lmbrd1 Spata31e2 Zfp451 Gm37127 Gm37146 Sema4c ENSMUSG00000087589 Cox5b ENSMUSG00000102231 Tsga10 Gm26805 Eif5b Txndc9 Gm16152
Mir6349 Npas2 Tbc1d8 Slc9a2 Mrps9 AI597479 Tgfbrap1 Gm29157 ENSMUSG00000100764 ENSMUSG00000101395 ENSMUSG00000084817 Gls Nab1 Nemp2 Osgepl1 Bzw1 Ppil3 Nif3l1 ENSMUSG00000099719 Stradb Trak2 Mpp4 Gm37737 Snora41 Gm26457
ENSMUSG00000098850 ENSMUSG00000105060 Fastkd2 Mdh1b Plekhm3 Pikfyve Idh1 ENSMUSG00000094655 Tmem169 Pecr Gm29186 ENSMUSG00000100444 Tns1 Rufy4 Cyp27a1 A630095N17Rik Gm50472 Ap1s3 Cul3 Gm38062 ENSMUSG00000113880 Mir6353 Sp110 Gm16094 Cab39
ENSMUSG00000087538 Gm45908 Ptma Gm38010 Eif4e2 Gm26187 Efhd1os Inpp5d Mroh2a Agap1 Rab17 ENSMUSG00000100253 Asb1 Mir149 Dusp28 Capn10 Gpr35 Pask Ppp1r7 Slco4c1 Panct2 1810006J02Rik Zcchc2 Gm7160 Serpinb2
Rnu4atac ENSMUSG00000107722 Ralb Steap3 Ccdc93 Ddx18 Nckap5 Gm37772 Mcm6 Dars1 Gm29427 Gm37163 Gm28856 Rassf5 Slc45a3 Gm29103 Lemd1 Nfasc Mdm4 Gm29257 Zbed6 Zc3h11a Ppfia4 Arl8a Csrp1
Kif21b Gm15850 ENSMUSG00000103594 Ddx59 9230116N13Rik ENSMUSG00000104509 Gm4258 Gm37632 Dennd1b Rgs1 ENSMUSG00000077516 Niban1 Edem3 2810414N06Rik Ncf2 Lamc2 Shcbp1l Glul Teddm2 Mir8114 Ier5 Mr1 Gm37802 Gm37060 Rasal2
Rc3h1 Klhl20 Kifap3 Scyl3 Selp 1700029M03Rik Mpc2 Dcaf6 ENSMUSG00000087886 Uck2 ENSMUSG00000102909 Pbx1 Nuf2 Hsd17b7 3110045C21Rik Nos1ap Tomm40l ENSMUSG00000103983 Usf1 Ly9 Gm37981 Slamf6 Pigm Igsf9 Or10aa3
Fh1 Opn3 Chml Sdccag8 Cep170 Gm37519 Cox20 ENSMUSG00000086350 Ahctf1 ENSMUSG00000073486 ENSMUSG00000104520 Parp1 Pycr2 ENSMUSG00000054135 Gm16547 ENSMUSG00000089429 Gm37177 Taf1a Gm38332 Gm37422 Gm38245 Prox1 Gm28172 Tatdn3 Nsl1
Batf3 ENSMUSG00000095504 Hhat Gm37942 Esr1 Pcmt1 ENSMUSG00000112146 Utrn B230208H11Rik Aig1 Gm47768 Cited2 Gm48546 Gm48563 Ahi1 Myb Hbs1l Gm5420 ENSMUSG00000097705 Gm40614 Gm15271 Mir6905 Arg1 ENSMUSG00000112758 Epb41l2
Gm47930 L3mbtl3 Hint3 Gm48172 Gm31992 Cep57l1 Sesn1 Afg1l Scml4 Gm47927 Hace1 ENSMUSG00000112843 Nepn Mcm9 Hsf2 4930467K11Rik LOC100504180 Lims1 Ranbp2 P4ha1 Oit3 Chst3 Srgn Ddx21 Gm47257
Gm48353 Herc4 ENSMUSG00000045391 Sirt1 1110002J07Rik Gm26576 Jmjd1c Ado Zwint Gm46234 Snrpd3 Gucd1 Gm26402 Cabin1 ENSMUSG00000082619 Sumo3 1700009J07Rik Pfkl ENSMUSG00000112662 ENSMUSG00000099247 Hacl2 Tpgs1 Rnf126 Wdr18 Ndufs7
Abhd17a Mknk2 Ap3d1 Dapk3 Dohh Celf5 Glt8d2 Nfyb Gm4799 ENSMUSG00000111514 Tcp11l2 Polr3b ENSMUSG00000097309 Snrpf 4933408J17Rik Ndufa12 Cradd Gm47669 ENSMUSG00000094523 Gm48428 Gm8601 Btg1 Poc1b ENSMUSG00000096586 ENSMUSG00000084545
Gm19005 Gm10271 Gm5781 Cct2 Gm33677 ENSMUSG00000088924 Gm35696 Mirlet7i Ctdsp2 Tsfm Ddit3 ENSMUSG00000092384 LOC139637967 Arhgap9 Baz2a Timeless Rnf41 Myl6 Suox Tespa1 ENSMUSG00000082658 Drg1 Morc2a Tug1 Sf3a1
Ccdc157 Ewsr1 Rhbdd3 Xbp1 Polm Ogdh Fbxo48 Eldr Pno1 Dnaaf10 Sertad2 Vps54 Wdpcp Mdh1 Ehbp1 ENSMUSG00000086439 Fancl Pnpt1 Ppp4r3b Prorsd1 ENSMUSG00000085165 Mtif2 Rtn4 Eml6 Chac2
Rhbdf1 Fbxw11 Dock2 Pwwp2a Il12b Rnf145 Med7 Dppa1 Zfp62 Rnf130 ENSMUSG00000082545 Hnrnph1 Zfp354c Skp1 9530068E07Rik Zcchc10 Septin8 Rad50 ENSMUSG00000081098 Pdlim4 Sparc Galnt10 Larp1 Sh3bp5l Zfp672
1810065E05Rik 2810021J22Rik ENSMUSG00000093572 Zfp867 Cops3 Llgl1 Flii ENSMUSG00000081340 Snord49b Snord49a 2410006H16Rik Zfp287 Zfp286 Fbxw10 Mir744 Adprm Sco1 Stx8 Gm12303 Pik3r6 Gm12306 Per1 Dnah2 Pfn1 Cluh
Mettl16 Pitpna Crk Rph3al ENSMUSG00000080701 Glod4 Mrm3 Gosr1 ENSMUSG00000088913 Pipox Dhrs13 Dhrs13os Flot2 Eral1 Nos2 AU040972 Utp6 Nle1 Slfn5 Slfn9 ENSMUSG00000083161 Slfnlnc Mmp28 Ccl9 E230016K23Rik
Usp32 ENSMUSG00000088091 Srsf1 Gm11508 Scpep1 Pctp Tmem100 B230206L02Rik Luc7l3 Lrrc59 Ppp1r9b Slc35b1 Gm29477 Atp5mc1 ENSMUSG00000087117 Cdk5rap3 D030028A08Rik Scrn2 Mrpl45 Pip4k2b Mir8102 Fbxo47 Gm11630 Gm11631 Cdk12
Pgap3 Med24 ENSMUSG00000088485 Rara ENSMUSG00000077285 Stat5b Stat5a Mlx Ezh1 Psme3 Mir6929 ENSMUSG00000065944 Tmub2 Fzd2 Nmt1 Hexim1 Arhgap27 Mettl2 LOC115487808 Cyb561 Ddx42 Ccdc47 Tcam1 Ern1 Cep112
Amz2 Wipi1 Fam20a Abca8b Map2k6 ENSMUSG00000085985 Gm11674 Nt5c Foxj1 Prpsap1 ENSMUSG00000078586 St6galnac1 Gm34418 Usp36 Ccdc40 Tbc1d16 Card14 Sgsh Slc26a11 Slc38a10 ENSMUSG00000085636 Arhgdia ENSMUSG00000102881 Aspscr1 Fn3k
Rab10 Asxl2 1110002L01Rik Dnmt3aos Gm31938 Itsn2 Gm3625 Fkbp1b Wdcp Rdh14 Ddx1 Trib2 ENSMUSG00000097580 ENSMUSG00000113930 Kidins220 ENSMUSG00000113774 Gm29968 Rsad2 ENSMUSG00000092653 Prkar2b ENSMUSG00000112865 ENSMUSG00000113792 Scin Ifrd1 Gm7008
Mir1938 ENSMUSG00000114166 Scfd1 ENSMUSG00000064489 ENSMUSG00000064663 Gm10465 Gm40884 Eapp ENSMUSG00000096349 Nfkbia Brms1l Mia2 Gm24233 Gm527 Mdga2 Rps29 ENSMUSG00000099021 ENSMUSG00000105788 ENSMUSG00000106279 Lrr1 Dnaaf2 9330151L19Rik Gm49383 Nemf Actr10
Mnat1 Syne2 ENSMUSG00000112096 Gphn Gm48226 Gm48224 Vti1b Rdh11 Rdh12 Rad51b ENSMUSG00000097729 Exd2 Cox16 Gm49654 Dcaf4 Gm3791 Acot1 Pnma1 ENSMUSG00000113052 Entpd5 Bbof1 Isca2 Npc2 Fcf1 Arel1
Gm38355 Dlst Eif2b2 Mlh3 Tmed10 Gm47819 Flvcr2 Tgfb3 Gm48008 Ift43 Cipc Gpr65 Zc3h14 Gm48062 1700064M15Rik Gm47196 Efcab11 Tdp1 Nrde2 Gm10433 Calm1 Ccdc88c Ppp4r3a D130020L05Rik Serpina11
D430019H16Rik Gm19554 Gm47980 Tecpr2 Cinp Gm48405 Tnfaip2 Pld4 Brf1 Ighv12-1 Gm54637 ENSMUSG00000102587 Ighv1-56 ENSMUSG00000096020 Sp4 Itgb8 Gm47925 Akr1c13 Klf6 Gm47507 Gtpbp4 Gm48870 Heatr1 Pou6f2 Vps41
Zscan12 Pgbd1 ENSMUSG00000085788 Zfp184 Gm11280 H3c6 H2bc7 H2ac7 ENSMUSG00000105924 H2bc6 ENSMUSG00000080741 H1f6 H2ac4 ENSMUSG00000106203 Cdkal1 Exoc2 ENSMUSG00000056257 Wrnip1 Serpinb6b ENSMUSG00000113726 Tubb2b 4930529N20Rik Rpp40 Gm48746 Gm48756
Gm48766 Gm47709 Gm47734 Snrnp48 Tfap2a ENSMUSG00000114723 Smim13 Hivep1 Gm47118 Ranbp9 A330076C08Rik ENSMUSG00000088189 Auh 9530014B07Rik Gm16578 Gm48623 Hk3 Grk6 Tmed9 Caml Il9 Idnk Gm48295 Kif27 Gm5084
Ctla2b Gm49392 Gm47584 Gm47587 Gm7712 Zfp708 Zfp459 Srd5a1 Nsun2 1700100L14Rik ENSMUSG00000113796 Sdha Ccdc127 Zfp72 Gm8288 Rfesd ENSMUSG00000114639 ENSMUSG00000114836 Mef2c Tmem161b A230107N01Rik Rasa1 A630019I02Rik Tent2 F2rl2
Polk Cert1 Gm48579 Enc1 ENSMUSG00000097932 Rps18-ps4 Tnpo1 Zfp366 Ocln Rad17 ENSMUSG00000052293 ENSMUSG00000078941 Cdk7 Cenph Gm47533 ENSMUSG00000047643 Dimt1 Gm48684 Gm31452 ENSMUSG00000114775 Map3k1 ENSMUSG00000085204 Gm15326 Gm37427 Il6st
Plpp1 Arl15 Mocs2 Gm18945 Mrps30 ENSMUSG00000097411 ENSMUSG00000025450 Zbtb35 Gm3115 ENSMUSG00000097199 Gm21103 ENSMUSG00000091400 Gm3727 ENSMUSG00000091676 Flnb Kctd6 Gm15913 Thoc7 Oxsm Gm47794 Gm2237 Gm5458 Kcnk5 Anxa7 Usp54
Chchd1 ENSMUSG00000097577 Dusp13b Gm23502 Lrmda Anxa11 Dennd6a Arf4 Gm50467 Prkcd ENSMUSG00000114553 Glt8d1 Spcs1 ENSMUSG00000077797 Gm24916 Capn7 Frmpd2 Gm49201 Wapl Gm49032 Sftpd 4930527F14Rik Gm41144 4933425B07Rik Gm49319
Gmfb Gm18811 Gch1 Ap5m1 Exoc5 Naa30 Pip4p1 Gm49038 Rnase6 Arhgef40 Trav11n Slc7a7 ENSMUSG00000096030 Lrp10 ENSMUSG00000115767 Mir686 Acin1 1700123O20Rik Bcl2l2 Gm20521 Cmtm5 ENSMUSG00000093452 ENSMUSG00000100162 Cideb Mcpt-ps1
Il17d ENSMUSG00000090881 Phf11b Phf11d Cdadc1 Mtmr6 1700109G14Rik Ebpl Mtmr9 Hmbox1 Ints9 Nuggc Trim35 1700001G11Rik Stc1 ENSMUSG00000114833 Nkx2-6 ENSMUSG00000092499 R3hcc1 Ppp3cc Gm49293 Gm4606 Rcbtb2 Med4 Gm4278
ENSMUSG00000089733 Tsc22d1 Dgkh Kbtbd6 Sugt1 Olfm4 Gm25130 Gm41231 Tbc1d4 Commd6 Lmo7 ENSMUSG00000053821 Gm34589 Cln5 Scel 4930432J09Rik 9330188P03Rik Gm48970 Abcc4 Dzip1 Ipo5 Gm9395 Rpl37 Ttc33 ENSMUSG00000087532
Fyb1 Rictor Nup155 Lmbrd2 Skp2 Gm10389 Golph3 1810049J17Rik Drosha 6030458C11Rik Nipal2 Rnf19a Gm34150 Gm34529 Zfp706 Gm26766 Ncald Ubr5 Gm49312 ENSMUSG00000096567 ENSMUSG00000115525 Azin1 Gm49077 Oxr1 Gm24751
Med30 Zhx2 Derl1 Ndufb9 Tatdn1 Trib1 Lratd2 ENSMUSG00000097493 Pvt1 ENSMUSG00000098998 ENSMUSG00000099295 Asap1 Gm49422 Peg13 Trappc9 Slc45a4 Zc3h3 Gsdmd Eef1d Tigd5 Zfp623 Eppk1 Sharpin Maf1 Mroh1
Hsf1 Bop1 Cpsf1 Lrrc24 C030006K11Rik Commd5 1110038F14Rik Apol6 ENSMUSG00000116413 Pvalb Cyth4 Cdc42ep1 Gga1 ENSMUSG00000116287 Tmem184b Rps19bp1 Mrtfa 4930483J18Rik ENSMUSG00000080527 Rangap1 Zc3h7b Pmm1 ENSMUSG00000098745 ENSMUSG00000115931 Nfam1
5031439G07Rik Trabd 1810021B22Rik Chkb ENSMUSG00000079242 Gm44502 Arsa C230037L18Rik Abcd2 Gxylt1 Slc38a1 Pced1b Rpap3 Slc48a1 Pfkm Senp1 ENSMUSG00000097150 Asb8 Or11m3 Ccnt1 ENSMUSG00000091050 Rhebl1 Troap Gm34284 Racgap1
Gm49474 Gm5475 Smagp I730030J21Rik Slc4a8 Pfdn5 Aaas Gm36246 Tarbp2 Gm4544 Cbx5 Mir148b Gtsf2 Naa60 Gm20695 Crebbp Dnaja3 Nagpa Hapstr1 Clec16a Tnp2 Gm11172 Mrtfb Yars2 Sdf2l1
Hira Mrpl40 Tra2b St6gal1 Acap2 ENSMUSG00000116617 AV205837 Bex6 Wdr53 Fbxo45 Pcyt1a Heg1 Sec22a Gm49728 Wdr5b Fam162a Mix23 Cstdc4 Csta2 Gm49653 ENSMUSG00000089118 Slc15a2 Rabl3 Gtf2e1 Ndufb4
Timmdc1 Zbtb20 Gm49735 Ccdc191 Qtrt2 Spice1 Gtpbp8 Cd200r1 Cd200l1 Gm15638 Trat1 Cip2a Dzip3 Ift57 ENSMUSG00000022639 Gm29686 Cep97 Rpl24 Gm28037 Trmt10c Tfg Crybg3 Chmp2b Gm45029 Usp25
Mir99ahg Gm11146 Usp16 Krtap26-1 Tiam1 Tmem50b ENSMUSG00000097139 Cbr3 Gm49780 ENSMUSG00000116644 Gm6553 4930452A19Rik Map3k4 4732491K20Rik Mrpl18 Tcp1 Sod2 Tbp Psmb1 Gm49784 Zfp51 Gm49691 Gm50433 Zfp983 ENSMUSG00000117070
Zfp40 Zscan10 Hcfc1r1 Thoc6 Pkmyt1 Srrm2 Rnps1 D330041H03Rik Pkd1 Rps2 Snora64 Snora78 ENSMUSG00000090101 Jpt2 Clcn7 Unkl Stub1 Rhot2 Mettl26 Capn15 1700022N22Rik ENSMUSG00000118107 Zbtb9 Gm50253 Def6
Mapk14 ENSMUSG00000103207 Tmprss3 ENSMUSG00000118295 Pknox1 ENSMUSG00000093323 Notch3 Rasal3 ENSMUSG00000117373 Gm7059 Zfp81 Adamts10 H2-DMb2 Rnf5 Lst1 Flot1 Nrm H2-T24 H2-T23 Adgrf1 Runx2 ENSMUSG00000073394 Gm16172 ENSMUSG00000117287 Mrps18a
Rrp36 Mea1 Klhdc3 Cnpy3 Ccnd3 Gm20517 Bysl Med20 Trem1 Trem3 Trem2 Efhb Kat2b Ticam1 Slc25a23 Gm17133 Ddx11 Mtcl1 Gm49945 Tgif1 Gm9320 Gm49902 ENSMUSG00000097154 Myl12a Lpin2
Gm15641 Xdh Birc6 Gemin6 ENSMUSG00000117375 Haao Thada Prepl Camkmt Pigf Cript Mcfd2 Ttc7 Gm49991 Mettl4 2700099C18Rik Gm1976 Gm50096 Arhgap12 Gm7502 Thoc1 Rock1 Snrpd1 Gprasp3 Zscan30
Zfp24 ENSMUSG00000117473 Sap130 Ammecr1l Polr2d Gm26533 Map3k2 Wdr36 Mir6361 Brd8 Kif20a Cdc25c ENSMUSG00000097755 Fam53c Matr3 ENSMUSG00000091842 Ube2d2a Pura Gm50199 Slc35a4 Apbb3 Zmat2 ENSMUSG00000065145 Gm50122 Fchsd1
Pcdh12 Gm41708 ENSMUSG00000117926 Dcp2 ENSMUSG00000088804 Fem1c ENSMUSG00000117429 ENSMUSG00000093158 Gm49975 Sema6a ENSMUSG00000086600 Snx2 Csnk1g3 Gm33732 Phax Aldh7a1 ENSMUSG00000086607 Iigp1c Smim3 Napg Fech ENSMUSG00000114210 Zfp532 Gnal Rnmt
Mims1 ENSMUSG00000117889 Mbd2 Acaa2 ENSMUSG00000088689 Gm23119 Lipg 4930592I03Rik Zfp407 ENSMUSG00000089410 Gm48696 Ppp6r3 Chka Tbc1d10c Ppp1ca Gm50230 Syt12 Rbm4b Rbm4 Sart1 ENSMUSG00000117959 Fosl1 Fibp Rela Ehbp1l1
Gm16538 Malat1 Mrpl49 Fau Snx15 Atg2a Men1 Ppp1r14b Dnajc4 Gm54798 Cox8a Atl3 Snora57 1810009A15Rik Mir5136 Gm49416 Mta2 Gm50346 Prpf19 Ms4a12 Ms4a4c Patl1 Fam111a Gnaq Gm17068
ENSMUSG00000118126 Zng1 Cd274 Gm50266 9130016M20Rik Gm29946 Mir3970 Ifit3b Gm50116 Rpp30 ENSMUSG00000087783 Kif11 Myof ENSMUSG00000118335 Plce1 Aldh18a1 Blnk Chuk Gm50337 Slf2 Sfxn3 Gm50196 Ldb1 Sfr1 ENSMUSG00000092966
Itprip Dusp5 Gm50394 Smc3 Gm50402 Pdcd4 ENSMUSG00000117827 Casp7 Plekhs1 Gm50100 Eno4 LOC118568411 Grk5 Meig1 Gm13185 Sephs1 ENSMUSG00000087485 ENSMUSG00000079603 Itih5 Sfmbt2 Gm13261 Prkcq Gm37766 ENSMUSG00000102196 Gm13293
8030442B05Rik ENSMUSG00000102329 Mindy3 Vim Stam Stamos Spag6 Arhgap21 Apbb1ip Abi1 Yme1l1 Mastl Nxph2 Il36g Psd4 Arrdc1 Dph7 Pnpla7 ENSMUSG00000083796 Tor4a Nelfb Man1b1 Paxx Edf1 Card9
Notch1 Snora17 Snhg7os Gm25541 Gm13421 Gtf3c5 Odf2 Gle1 Dync2i2 Pkn3 Tbc1d13 Phyhd1 Cstad ENSMUSG00000075416 ENSMUSG00000084143 Tor1b BC005624 Usp20 Gpr107 D330023K18Rik Nup214 ENSMUSG00000090157 Golga2 Swi5 Lcn2
Slc25a25 Ak1 Fpgs Mvb12b ENSMUSG00000086904 Gapvd1 Fbxw2 Hc Glt6d2 Dab2ip Ttll11 Rabgap1 Zbtb26 ENSMUSG00000085201 Nr6a1 Rpl35 Ppp6c ENSMUSG00000098566 Gpd2 Baz2b Ly75 Gca ENSMUSG00000081257 Spc25 Ppig
Ssb Erich2 Erich2os Gorasp2 Gm26558 Dcaf17 Mettl8 Hnrnpa3 Gm24574 Ift70a1 Sestd1 Cwc22 Nckap1 Dusp19 Zdhhc5 Ube2l6 Slc43a1 ENSMUSG00000082574 Mtch2 Arhgap1 Zfp408 Trp53i11 Hsd17b12 Api5 Gm10800
Ldlrad3 Cd44 Nat10 Caprin1 Hipk3 Qser1 Eif3m Nutm1 Slc12a6 Arhgap11a Zfp770 Cdin1 Gm13977 Gm28183 Rpusd2 Spint1 Ino80 Chp1 Exd1 Oip5os1 Ndufaf1 Gm25857 Tmem87a Ganc Stard9
Ccndbp1 Duoxa1 Gatm Slc30a4 Secisbp2l Galk2 Itpripl1 Kcnip3 ENSMUSG00000093203 Tmem87b Zc3h8 Zc3h6 Ttl ENSMUSG00000087151 Ckap2l Gm14023 Snrpb Ap5s1 Pank2 AU019990 Shld1 Mcm8 Trmt6 Sptlc3 Snrpb2
Snord17 Polr3f Dzank1 Smim26 Naa20 Ralgapa2 Xrn2 Thbd Cstdc2 Zfp1001 3300002I08Rik Sdcbp2 Mir1953 Fam110a Ttll9 Gm14215 Procr Nfs1 Romo1 Rpn2 Mroh8 Tti1 Rprd1b Srsf6 Ift52
Tox2 Fitm2 ENSMUSG00000053353 Ada Tomm34 Gm14302 Gm20458 Ocstamp Cse1l Stau1 Ddx27 ENSMUSG00000083436 Slc9a8 Gm14321 Ripor3 Gm14236 Gm14260 ENSMUSG00000080415 Gm14250 Rae1 Stx16 Atp5f1e Ogfr Ptk6 Prpf6
ENSMUSG00000088004 Lrrcc1 Rbis Gm5150 Cp Mir7007 Naaladl2 Rpl22l1 ENSMUSG00000103827 Actl6a Gm12534 Il21 Gm43822 Gm42752 Gm43821 Fat4 1700017G19Rik Slc25a31 Hspa4l Plk4 Larp1b ENSMUSG00000102715 ENSMUSG00000104166 Gm30173 Gm10293
Spart ENSMUSG00000083538 Serp1 Eif2a ENSMUSG00000106553 P2ry13 P2ry12 Sucnr1 Slc33a1 Lekr1 Gm36973 Rsrc1 Mir15b Mir16-2 4921511C10Rik Tmem144 Gm26771 ENSMUSG00000103261 ENSMUSG00000106508 Cd1d1 Fcrl5 Mettl25b Isg20l2 1700113A16Rik Lmna
Arhgef2 ENSMUSG00000093390 Khdc4 Gm43714 ENSMUSG00000104333 Gon4l Ash1l Hcn3 Efna1 Cks1b Shc1 Il6ra Gm42809 Hax1 Gm19710 Gm24185 Slc39a1 Crtc2 S100a5 Snx27 Pogz Pi4kb Gabpb2 Gm16740 Gm128
Setdb1 Arnt Ctss Hmgb1-ps5 Adamtsl4 Gm43436 Rprd2 Aph1a Otud7b H2bc21 H2ac20 Polr3gl Nudt17 Gm22581 Gm42783 Sec22b Gm15999 Phgdh ENSMUSG00000083546 ENSMUSG00000104685 Gm42677 Sike1 Nras Gm43062 Bcas2
Lrig2 Cimap3 Gm43070 Cd53 Or11i1 AI504432 Strip1 ENSMUSG00000078604 ENSMUSG00000106426 Cyb561d1 Atxn7l2 Psma5 ENSMUSG00000085102 Vav3 Extl2 Slc30a7 Vcam1 Gm42777 Dnttip2 Gm42994 Gm43285 Gm43286 Camk2d Ank2 Larp7
Zgrf1 Ap1ar Gm43653 ENSMUSG00000105550 Egf Gar1 Ostc Rpl34 Gm42997 Gm43349 ENSMUSG00000106095 Papss1 Tet2 Gm42567 Bdh2 Bank1 Gm43614 ENSMUSG00000105923 Gm24728 Sh3glb1 Ddah1 Ctbs Prkacb Dnajb4 Zranb2
ENSMUSG00000105834 Srsf11 Tmem68 Tgs1 Mos Trp53inp1 Virma Gem Pnisr Coq3 ENSMUSG00000083376 Manea Casp8ap2 Lyrm2 ENSMUSG00000082649 ENSMUSG00000084119 Rigi Tzmp1 Topors Dnaja1 Mir207 Rpp25l Dnajb5 Atosb Rmrp
ENSMUSG00000099252 Ccin Clta Rnf38 ENSMUSG00000088892 Tdrd7 Trim14 Gm16731 Stx17 Mir1958 n-R5s185 Gm12530 ENSMUSG00000073846 Tnfsf15 Plin2 Ifna14 Gm13282 Ifne Plaa Jun ENSMUSG00000084624 Usp1 Gm24468 Gm12801 Dnajc6
Pde4b Dynlt5 Cdcp2 ENSMUSG00000094267 4933424M12Rik Cpt2 Spata6 Cmpk1 Tal1 Mknk1 Rad54l ENSMUSG00000028700 Gm12951 Mutyh Toe1 Plk3 Dmap1 Dph2 St3gal3 Kdm4a Gm12861 Gm24352 Zfp691 Ppih Gm8439
Rlf Mycbp Dnali1 Snip1 Meaf6 Gm12932 Stk40 AU040320 Txlna Pef1 Laptm5 ENSMUSG00000070717 Gm13215 Gmeb1 ENSMUSG00000077323 Gm28872 Smpdl3b Rpa2 Gm29942 Rps6ka1 Cd52 Slc30a2 Tmem50a Srrm1 ENSMUSG00000059291
C1qb C1qc Pink1 ENSMUSG00000098364 Tmco4 Szrd1 Epha2 Ctrcos Tnfrsf8 Fbxo44 Pik3cd Gm13091 Park7 Klhl21 Gm9768 ENSMUSG00000098385 Aurkaip1 Plekhn1 Noc2l Cdk6 Gatad1 ENSMUSG00000092698 Akap9 Abcb1a Dmtf1
Sema3e Hgf Sema3c Gsap Fam185a Ccdc146 ENSMUSG00000106269 Kmt2e 5031425E22Rik Tomm7 ENSMUSG00000086769 Prkag2 2900005J15Rik Gm43776 Nom1 Hadha Hadhb Cenpa Agbl5 Abhd1 Eif2b4 Snx17 Gpn1 ENSMUSG00000107142 Slc4a1ap
Supt7l Gm43809 Mrpl33 Gm50482 Gm43852 Pisd Slbp ENSMUSG00000106834 Tmem129 Tacc3 Nicol1 Mxd4 Gm43457 Msantd1 Grpel1 2210406O10Rik Man2b2 Zbtb49 Lyar Tmem128 Hs3st1 Nkx3-2 Bod1l Gm43020 Fbxl5
Lcorl ENSMUSG00000105459 ENSMUSG00000029089 Gm43721 Klf3 ENSMUSG00000118495 Gm43627 Tmem156 Klhl5 Wdr19 ENSMUSG00000107362 ENSMUSG00000084108 Gm43717 Fryl Gm42734 Ociad1 Ociad2 ENSMUSG00000087250 Usp46 Aasdh Ppat Paics Spmap2l Gm34648 Csn3
Gm19619 Stbd1 Anxa3 Gm43148 Hnrnpd Sec31a Wdfy3 ENSMUSG00000106492 Abcg3 Gbp11 Cdc7 Btbd8 4930428O21Rik Ccdc18 Dr1 Pcgf3 Gm15446 Galnt9 Gm43246 ENSMUSG00000104576 Gm42161 Coro1c Alkbh2 Kctd10 Ube3b
Sirt4 Rplp0 Gm43637 Taok3 Tpcn1 Mapkapk5 Ppp1cc Ift81 P2rx7 Rnf34 Kdm2b A930024E05Rik Gm38102 AI480526 Gm15747 Gm42907 Ogfod2 ENSMUSG00000085433 Rilpl1 Gm43034 Gtf2h3 Eif2b1 ENSMUSG00000104932 Nipsnap2 Psph
Cct6a Vkorc1l1 Gm43018 Rcc1l B230377A18Rik Gm43481 Gtf2i Rfc2 Bud23 Dnajc30 Tbl2 Pom121 Tmem120a Ywhag Rasa4 Alkbh4 Gm5050 Fis1 Trim56 Epo Gnb2 Zkscan1 Ap4m1 Mcm7 Cnpy4
Taf6 Nxpe5 Fam20c Sun1 Zfand2a Psmg3 Gm26938 Mad1l1 Usp42 Lmtk2 Tecpr1 Gm43267 Zkscan14 Zkscan5 Gm15739 Rasl11a Mtif3 2210417A02Rik Gm43150 Brca2 N4bp2l2 ENSMUSG00000054622 Gm42906 Pon2 Pdk4
Gm32222 Smim30 1110019D14Rik Gm36503 Gm4876 ENSMUSG00000099244 St7 Gm26738 Lsm8 ENSMUSG00000106874 Rbm28 Kcp ENSMUSG00000097137 Tnpo3 Klhdc10 Copg2 ENSMUSG00000085321 Mkln1 Mkln1os Gm43154 Plxna4os1 Exoc4 Gm1401 Slc35b4 Bpgm
Gm23231 Klrg2 Slc37a3 Adck2 Braf Dennd11 Clec5a Trbv19 ENSMUSG00000076477 Trbv24 Fam131b Tcaf2 Rny3 Rny1 Zfp212 Zfp746 Gimap8 Gm32479 Hnrnpa2b1 Snx10 Hibadh Creb5 Prr15 9130019P16Rik Znrf2
Abcg2 Herc3 Gm19165 Gm43905 Ccser1 ENSMUSG00000097924 A430010J10Rik Gm44050 ENSMUSG00000104819 Igkv2-112 Mat2a Particl Retsat Elmod3 Dctn1 Tia1 Gm43936 Gm44369 Nfu1 Gm44198 Aplf E230015B07Rik Isy1 Sec61a1 Gm44430
Gm43999 Gm44204 Gm45901 Mrps25 Slc25a26 Eogt Tmf1 Mitf Gm20705 ENSMUSG00000088699 ENSMUSG00000107558 Gm44439 Itpr1 Edem1 Brpf1 Gm43935 Jagn1 Atg7 Raf1 ENSMUSG00000107994 Rassf4 Gm45083 Zfp239 Bms1 Dcp1b
Pex26 Gm44148 M6pr C3ar1 Clec4a1 Clec4a2 C1rl Gm16567 C1rb Nop2 ENSMUSG00000030337 Ndufa9 Ferry3 Pzp2 Klrb1b Gm44511 ENSMUSG00000079223 Klrb1f Gm44000 Magohb Gm19434 Kcnj8 St8sia1 ENSMUSG00000107802 Fgfr1op2
Ints13 Sinhcaf Resf1 Leng1 Dnaaf3 Gm18973 Epn1 Zfp444 Gm45069 Zfp667 ENSMUSG00000109080 Zfp582 Zfp772 Zfp606 Zscan18 1810019N24Rik Zfp324 Chmp2a Zfp541 C5ar2 Ap2s1 Dact3 9330104G04Rik Psg25 Mypop
Sympk Foxa3 Dmpk Mir3100 Qpctl Snrpd2 Opa3 Gm23099 Gm16184 Zfp114 Zfp111 Cadm4 Rabac1 Pou2f2 Cic 4732471J01Rik B9d2 Egln2 Numbl ENSMUSG00000084974 Hipk4 Pld3 2310022A10Rik Map3k10 Zfp60
Zfp607a Dyrk1b Gm44710 Paf1 Med29 Rasgrp4 Ggn Kcnk6 ENSMUSG00000100111 Zfp940 Gm26554 Zfp420 Zfp74 Gm26920 Zfp566 Capns1 ENSMUSG00000109467 Proser3 Mir9769 Lin37 Gramd1a ENSMUSG00000104113 Garre1 1600014C10Rik Gm33989
AW146154 Gm20449 Cd33 Klk9 Klk1b11 Gm45135 Gm18905 Shank1 Josd2 Pold1 Nr1h2 Atf5 ENSMUSG00000074141 Nup62 Pnkp Med25 Ap2a1 Irf3 Bcl2l12 Dkkl1 Cd37 Snrnp70 Zdhhc13 Gm7336 Herc2
Gm34121 Mir6416 Nsmce3 Gm44794 ENSMUSG00000109039 Gm44609 Arrdc4 Slco3a1 ENSMUSG00000087896 Mrps11 Mrpl46 Det1 ENSMUSG00000108791 Aen Rlbp1 Fanci Gm44706 ENSMUSG00000077059 Zfp710 Cib1 Gdpgp1 Rccd1 Gm44899 Gm44919 Stard5
Gm16638 Gm45838 Il16 Gm22177 Gm44861 Picalm 2310010J17Rik Gm45220 Ccdc90b Ankrd42 Gm37008 Ddias Prcp Tenm4 Ints4 Clns1a Rsf1os2 ENSMUSG00000097749 Mogat2 Rnf169 Gm37716 Ucp3 Fam168a Relt ENSMUSG00000109171
ENSMUSG00000110239 Xntrpc Rnf121 Xndc1 Nup98 Stim1 ENSMUSG00000085700 Trim12c Trim30d Or52b2 Smpd1 Arfip2 ENSMUSG00000089847 Gm45799 Mrpl17 Or2d4 Gm45515 Ctr9 Usp47 Rras2 4933406I18Rik Rps15a Smg1 4930583K01Rik Gm45155
Itpripl2 Coq7 Tmc5 Thumpd1 Gm15774 Polr3e Slc68a2 Cdr2 Lcmt1 Gm44703 Spns1 Eif3c Gm25579 Il27 Coro1a Aldoa Mvp Cd2bp2 Dctpp1 Prr14 Fbrs Setd1a ENSMUSG00000108531 ENSMUSG00000108614 Tacc2
Plekha1 ENSMUSG00000086108 Chst15 Gm15582 Mki67 Gm45397 Spef1l Or6b13 Bet1l Ric8a Gm45785 Rnh1 Hras Lrrc56 Cracr2b Cd151 Polr2l Chid1 ENSMUSG00000098859 ENSMUSG00000099151 ENSMUSG00000099103 Nadsyn1 Dhcr7 Ppfia1 LTO1
Bc1 Rps23rg1 Cers4 Shcbp1 ENSMUSG00000109291 ENSMUSG00000085573 Tubgcp3 4931415C17Rik Slc9d1 Dcun1d2 ENSMUSG00000107742 Grk1 Nek5 Gm15816 ENSMUSG00000110127 Gm45411 2310008N11Rik Zfp703 Brf2 Gm45267 Mak16 Gsr ENSMUSG00000110015 ENSMUSG00000054247 Gm8291
Mfhas1 Rps12-ps24 Gm38414 Dlc1 Cfap97 Gm45255 Gm45245 Gm45479 Gm45360 ENSMUSG00000110419 Cbr4 Tmem192 Gm45242 Tma16 Naf1 Nat2 ENSMUSG00000087266 Csgalnact1 Zfp869 Atp13a1 Zfp866 Gatad2a Sugp1 Mau2 Nr2c2ap
Kxd1 Ell Pik3r2 ENSMUSG00000100691 Dda1 Mvb12a Zfp961 Prmt9 Gm30329 Gm45602 Anapc10 Abce1 ENSMUSG00000090584 Dnajb1 Asf1b Gm10644 Prkaca Il27ra Zswim4 Gm45608 Gcdh ENSMUSG00000003812 Best2 Trir Wdr83
Wdr83os Orc6 Gpt2 Itfg1 Phkb ENSMUSG00000106513 Adcy7 Chd9 Rbl2 Nudt21 Ogfod1 Gm45774 ENSMUSG00000110710 Kifc3 Usb1 Slc38a7 Cmtm2a Gm45843 Ces2c ENSMUSG00000089748 ENSMUSG00000064494 Tradd Fbxl8 Matcap1 ENSMUSG00000110611
Slc9a5 Pard6a Acd Smpd3 Cyb5b Wwp2 Psmd7 Mir3108 Txnl4b Dhx38 Ist1 Il34 ENSMUSG00000085068 Cog4 Sf3b3 St3gal2 Wdr59 Znrf1 Gabarapl2 Syce1l Wwox ENSMUSG00000110592 Cdyl2 1700030J22Rik Gan
Hsbp1 Taf1c Gm45747 Gse1 Spg7 Rpl13 Cpne7 Gm45865 Rbm34 Nrp1 Mir1903 Casp12 Mmp27 Tmem123 Birc3 Mtmr2 Cwc15 Fut4 Hephl1 Vstm5 Med17 Bkgd Chordc1 Gm7769 Zfp560
ENSMUSG00000110910 Zfp846 Fbxl12 Ubl5 Tmed1 Gm48652 Septin7 Zbtb44 4930517E14Rik Nfrkb Gm27201 Fli1 Gm31871 Stt3a Gm26787 Slc37a2 Gm48081 Siae Spa17 Hspa8 Gm47255 ENSMUSG00000110972 Cbl Vps11 Slc37a4
Gm26306 Bcl9l Cxcr5 Gm47230 Ddx6 Gm24166 Atp5mg ENSMUSG00000111082 Cep164 Gm24646 Pafah1b2 Gm47198 ENSMUSG00000063543 Il18 Bco2 Pih1d2 Nkapd1 Alg9 Ppp2r1b Hoatz Fdx1 Gm47887 Gm37842 Imp3 Snupn
Commd4 Ppcdc Cox5a Scamp2 Ccdc33 Myo9a Senp8 Kif23 Snapc5 Dennd4a Ints14 Pif1 Rora ENSMUSG00000111621 Mindy2 Adam10 Gm27255 Tex9 Rab27a Myo5a 4930554C24Rik Gm48832 Tpbg Ube3d Cep162
Tfdp2 ENSMUSG00000056418 Rasa2 Gm16004 Topbp1 Cdv3 Dnajc13 Gm37563 Nudt16 Atp2c1 Poc1a Pcbp4 Gm28959 Parp3 Rrp9 Mapkapk3 Rassf1 Naa80 Gm38150 Slc38a3 Cimip7 Pfkfb4 Gm38004 Trex1 Plxnb1
Nme6 ENSMUSG00000070282 Gm35715 Mlh1 Epm2aip1 Clasp2 Cmtm7 Cmtm8 ENSMUSG00000111398 Gm45897 Acvr2b Rpl14 Gm47064 1700048O20Rik Gm49343 Gm35454 9530059O14Rik Gm47136 Fyco1 Gm2774 Ccr5 Usp27x Gm14379 2010204K13Rik Ccdc22
Gm36995 Wdr45 Gm45208 Wdr13 Rpgr 5730405O15Rik Gpr34 Slc9a7 Gm23628 Uba1 Rpl7-ps9 Steep1 Nkap Lamp2 C1galt1c1 Rap2c Rpl10 Gk Pola1 Las1l Pja1 ENSMUSG00000085314 Gm14902 Il2rg ENSMUSG00000092463
Cox7b ENSMUSG00000081081 Pgk1 Cysltr1 ENSMUSG00000082939 Gm14882 Chmp1b2 Tent5d Brwd3 2810403D21Rik Gm4916 Gm38390 ENSMUSG00000084047 Nox1 Tceal9 Tbc1d8b Rbm41 Psmd10 Atg4a Gm25915 Tmem164 ENSMUSG00000083908 Il13ra2 ENSMUSG00000081187 Rragb
Sat1 ENSMUSG00000082598 Pir ENSMUSG00000089471 Tmsb4x G530011O06Rik Uty
